Organism: Caenorhabditis elegans
Source: Gene Ontology annotations
Aspect: biological process
Evidence codes: IGI genetic interaction

Genes annotated directly (1):
- pcs-1 (Glutathione gamma-glutamylcysteinyltransferase): involved in, IGI with SGD:S000002542 PMID:11313333

GO term: detoxification of mercury ion
Any process that reduce or remove the toxicity of mercuric ion. These include transport of mercury away from sensitive areas and to compartments or complexes whose purpose is sequestration of mercury ion and/or reduction of mercury ion (Hg[II]) to metallic mercury (Hg[0]).
Identifier: GO:0050787
Parent terms: is a detoxification of inorganic compound; part of response to mercury ion
